Regulator: mmu-miR-20b-3p
Species: Mus musculus
Database: RegNetwork

Targets (24):
Armc8, Btf3, Gtf2h1, Fkbp5, Eif4g1, Zfp423, Ddx6, Itsn1, Ctr9, Camkk2, Pym1, Rnpepl1, Tcerg1l, Nfib, Myrf, Strbp, Cabyr, Srsf9, Gkap1, Bbx, Usp33, Foxp1, Jarid2, Slc7a8
